# myeloid dendritic cell differentiation

Organism: Homo sapiens
Source: Harmonizome dataset GO Biological Process Annotations
Set type: biological process
Association: gene-biological process associations from curated gene annotations
Measurement: association by literature curation

The process in which a monocyte acquires the specialized features of a dendritic cell, an immunocompetent cell of the lymphoid and hemopoietic systems and skin. (Gene Ontology, GO_0043011)

Genes (20):
- BATF (basic leucine zipper ATF-like transcription factor)
- BATF2 (basic leucine zipper ATF-like transcription factor 2)
- BATF3 (basic leucine zipper ATF-like transcription factor 3)
- CAMK4 (calcium/calmodulin dependent protein kinase IV)
- CD86 (CD86 molecule)
- CSF2 (colony stimulating factor 2)
- DCSTAMP (dendrocyte expressed seven transmembrane protein)
- DHRS2 (dehydrogenase/reductase 2)
- IRF4 (interferon regulatory factor 4)
- LTBR (lymphotoxin beta receptor)
- NOTCH2 (notch receptor 2)
- PSEN1 (presenilin 1)
- RBPJ (recombination signal binding protein for immunoglobulin kappa J region)
- RELB (RELB proto-oncogene, NF-kB subunit)
- SPI1 (Spi-1 proto-oncogene)
- TGFB1 (transforming growth factor beta 1)
- TGFBR2 (transforming growth factor beta receptor 2)
- TNFSF9 (TNF superfamily member 9)
- TRAF6 (TNF receptor associated factor 6)
- UBD (ubiquitin like modifier D)

Link: http://amigo.geneontology.org/amigo/term/GO:0043011
